Organism: Homo sapiens
Source: Alliance of Genome Resources disease annotations
Evidence codes: IEP expression pattern

Associated genes (1):
- MIR21 (microRNA 21): marker, IEP PMID:26010154

Further genes annotated to more specific terms (1):
IL32

Disease: cervicitis
A cervix disease that is characterized by inflammation of the cervix.
Identifier: DOID:2568
Synonyms: cervicitides; uterine cervicitis
Parent terms: is a cervix disease
Child terms with annotated genes: chronic cervicitis (1)
